GO term: triphosphoribosyl-dephospho-CoA synthase activity
Species: Escherichia coli K-12
Database: Gene Ontology annotations
Description: Catalysis of the reaction: ATP + 3-dephospho-CoA = 2'-(5''-triphosphoribosyl)-3'-dephospho-CoA + adenine.
Identifier: GO:0046917
Synonyms: ATP:3-dephospho-CoA 5''-triphosphoribosyltransferase activity; ATP:dephospho-CoA 5-triphosphoribosyl transferase activity
Parent terms: is a phosphotransferase activity, for other substituted phosphate groups
Aspect: molecular function
Evidence codes: IBA biological aspect of ancestor; IDA direct assay; IEA electronic annotation

Genes annotated directly (1):
- citG (triphosphoribosyl-dephospho-CoA synthase): enables, IDA PMID:11042274; IEA; IBA
